Relations of Homo sapiens NKAIN4 in MSigDB transcription factor motif sets, through Pathway Commons

NKAIN4 has its expression controlled by MYOD1; TCF3; ZEB1.